Organism: Drosophila melanogaster
Source: Gene Ontology annotations
Aspect: cellular component
Evidence codes: IBA biological aspect of ancestor; IDA direct assay; IEA electronic annotation; IPI physical interaction; TAS traceable author statement

Genes annotated directly (11):
- Sfmbt (Scm-related gene containing four mbt domains): part of, IPI PMID:16618800; IPI with pho PMID:16618800
- l(3)73Ah (lethal (3) 73Ah): part of, TAS PMID:41790891; IEA
- RAF2 (RING-associated factor 2): part of, IPI with Sce, Psc PMID:18923078
- lolal (lola like): part of, IPI with Pc PMID:12834867
- psq (pipsqueak): part of, IDA PMID:12167718
- Kdm2 (Lysine demethylase 2): part of, IPI with Sce, Psc PMID:18923078
- pho (pleiohomeotic): part of, IDA PMID:16618800; IPI PMID:16618800; IBA
- phol (pleiohomeotic like): part of, IPI PMID:16618800; IBA
- MESR4 (Misexpression suppressor of ras 4): part of, IBA
- Psc (Posterior sex combs): part of, IDA PMID:18923078; IEA
- Sce (Sex combs extra): part of, IDA PMID:18923078; IBA

Further genes annotated to more specific terms (19):
Asx Caf1-55 caly corto E(z) esc escl HDAC1 Jarid2 jing Lint-O Pc Pcl ph-d ph-p Samuel Su(z)12 Su(z)2 Taf1

GO term: PcG protein complex
A chromatin-associated multiprotein complex containing Polycomb Group proteins. In Drosophila, Polycomb group proteins are involved in the long-term maintenance of gene repression, and PcG protein complexes associate with Polycomb group response elements (PREs) in target genes to regulate higher-order chromatin structure.
Identifier: GO:0031519
Synonyms: Polycomb Group protein complex
Parent terms: is a nuclear protein-containing complex
Child terms with annotated genes: ESC/E(Z) complex (10); PRC1 complex (12); PR-DUB complex (2)
